Organism: Homo sapiens
Source: Enrichr library Tissue Protein Expression from ProteomicsDB
Set type: proteins with high abundance in a cell line or tissue by mass spectrometry
Resource: https://www.proteomicsdb.org/

Genes (301):
SPRY3, PDCD1, ZNF347, IL2RB, OR52A5, GFI1B, ULBP1, SLC25A34, RASSF9, ZNF655, EXD1, ZNF165, TMEFF2, CXorf65, MED7, KPNA5, RALGPS1, ANGEL1, TEX14, WT1, CRY2, SSX2, ZNF534, ZNF155, RASL11B,
GTF2H2, TRIM8, C10orf88, KRT74, NANOS1, PDIK1L, ATG101, ARL13A, PITX1, ERCC8, ZFP1, GZMM, TTC32, CHST13, MAGEA9, CDKN3, PTTG1, OR9A4, DSPP, TMEM158, TRBC1, UCMA, ABCC9, SLC10A4, IFNA10,
LRIG2, CSRNP1, PACRGL, CT47A1, OXCT2, INKA2, CLCN1, ELMOD1, TADA2A, UNC13C, GRIN1, KCNJ1, LRRC34, XAF1, NFE2, ZNF160, GPX5, RNF8, EP400P1, WDR31, PLCE1, SNRNP48, PPARGC1B, HOXB9, TMEM117,
GAS1, ZNF280B, KLHL15, KIAA0319, ARHGEF15, SLC35A5, E2F5, HYLS1, EPAS1, SLC18A2, MOAP1, ABCA15P, GPR142, SLFN12L, CLEC10A, IL27RA, FAM149A, EDDM3B, KLF1, TIGD7, OTUD3, ISL2, RNF24, DRAM2, ZNF37A,
GTF2H2C, ZFTA, GCNT2, OR4K15, GFRAL, C9orf152, SLC18A3, PER3, RWDD2A, GCM1, SEC14L5, DNAJC9-AS1, SLC25A38, SLC25A28, HMX3, PLCXD2, NOX5, SUN5, CDKN1C, ULBP3, BIK, ZKSCAN4, LINC01545, TPH2, ADCY1,
XK, KCTD13, ZNF471, MSC, ID2, OR4D10, TAL1, FAU, EDA, PPP2R3B, NMNAT2, EPHA8, FATE1, PIGL, KIR2DL4, LNX1, PHF19, C10orf71, IFNB1, PCDHGC5, CACNA1F, CREB3L3, CISH, GOLT1A, FBXO48,
ZNF285, KLF6, ZNF174, LAMP5, WDR27, CACNB1, OMP, DEPDC1B, ERMAP, RORB, KLHDC3, TMEM242, LEF1, WASHC2C, TUBA3C, TRMO, PTP4A3, ARL4A, ZNF718, GXYLT2, TBC1D19, REXO6P, PIP5KL1, GATA1, GATA2,
ZNF548, STARD4, ABHD18, C1orf226, SPDYC, TLE6, NME5, PGLYRP4, CT45A5, KLHL13, SH3GL3, SLC10A7, OR4C12, TDRD12, ZNF7, RPUSD1, EEF2KMT, KIRREL2, FAM81B, MCF2L2, KLHDC8B, POTEJ, ZNF135, LANCL3, ANKRD10,
CFLAR, ASB2, COP1, DEFB129, ATP5MC3, GLIS3, NBR2, RNF166, TCEAL7, C11ORF48, LRRC66, ZSWIM6, ACTL8, OR51A7, ZNF616, ZNF675, ARMCX5, SLC22A20P, DYNLT5, FNDC8, DCST2, IFT70B, TCF7, NAT9, XKR7,
WDPCP, ZNF664, SERHL2, PDE4C, STK40, MATCAP2, ZNF560, RTL10, ZNF473, MAGEB1, FRMD6-AS1, SERAC1, PHF24, GLT8D2, ZNF737, KY, ST3GAL2, ZBTB5, DENND1B, DDI1, ZBTB39, VWDE, CAMK1G, ZNF875, ANKRD60,
GPC5, FIGN, ZNF354B, HEMK1, HHEX, PAGE5, DIO1, FBXO9, POU6F2, ZSCAN29, FCGR1A, NUDT22, CALN1, RHOBTB2, TMPRSS7, FAM78A, MEIS2, ZC3H12A, CNBD1, SSX1, NAA11, NPRL2, MLN, GPR65, SLC22A7,
ZNF653, ABHD12B, ZXDC, BCL2L11, SIM2, SLC35D2, PCDHA4, APBA2, KCTD16, TBX1, ZNF571, HOXD12, HOXB4, ARHGEF4, SEPTIN4, TSTD2, ADAMTS9, ZNF287, CD80, OTX1, JRKL, TBXA2R, CHST15, WNT1, ZNF573,
MKS1

Gene set: K-562 cell
